Organism: Homo sapiens
Source: ChEA3 tissue library, circulatory
Content: genes co-expressed with the factor in samples of this tissue

Co-expressed genes (300):
F11R, PRCP, FAM124B, CCNJ, SPOP, GTF2I, PECAM1, GIPC2, TSPAN6, MTUS1, PALMD, PRXL2A, CYRIA, EXOC6, SHE, RHOBTB1, ERG, BMX, SNAP23, LPCAT2, FLI1, LIX1L, IPO11, MMRN1, CAVIN2,
TP53INP1, CTTNBP2NL, MANSC1, ZNF521, CTNND1, ST6GAL1, ATF6, KLHL4, CLEC14A, PRICKLE1, EFEMP1, RBMX, SPTLC2, SKAP2, HIP1, CD109, ZNF608, HHEX, CASP10, TEK, USP48, NHSL2, FGD5, GIMAP2, TAL1,
SNCA, LTA4H, FAM78A, BLMH, RALB, STAU2, SOX4, EFNB2, CHP1, MAML3, LBR, JCAD, ZNF22, RAB3D, ST6GALNAC3, CALCRL, FRMD4B, SH3D19, ATXN7L3B, DAPK1, NCOA4, B4GALT5, FNBP1L, WWTR1, LDB2,
ST13, HHIP, TP53, KLHL13, AP3M1, BMP6, ANP32A, CGNL1, RHOJ, CD93, TCF12, LRRC70, MECOM, PPP1R3B, VGLL4, PPP2R2A, GIMAP8, TMSB4Y, SEPTIN2, ALDH1A2, LDAH, ALDH1A1, SMARCC2, ERMP1, MYCT1,
ECSCR, CCDC121, HOXA2, TIE1, LIMS1, BRD3, TFPI, MAPRE2, BEND7, ART4, CDC50A, SHROOM4, TRIM5, GASK1B, BFSP1, CLCN3, EOGT, ELK3, MID2, CAPZA2, L3MBTL3, PBX2, F2R, MYRIP, SWAP70,
MYO6, BTBD7, ADAM23, HOXA10, SMAD1, CARD8, MYO5C, EMCN, ARRB1, FAM174B, CASP6, C17orf58, TMCC3, CLEC1A, HAUS4, EIF4BP7, G3BP2, TM4SF1, PIR, HOXD8, GIMAP1, CNOT6, PIK3C2B, UBE2R2, EIF4A1P4,
SUGT1P1, USP6NL, TXNDC5, PROCR, ARHGAP31, TSPAN18, PLD1, CTBP2, ZCCHC3, TMCC1, NYNRIN, RTL10, PPM1D, GIMAP6, ADGRL4, LRIG3, CPPED1, CCDC25, FAR2, PHTF1, KIAA1671, CFI, RPS6KA3, DACH1, GNG11,
RP11-12M9.3, MMRN2, MAT2B, CDC42BPA, EEF1A1P10, CSNK1G1, DUSP18, DCAF7, RDX, GOLPH3L, PLSCR4, NONO, ZDHHC13, ZNF512, WWC3, TEAD2, ADGRG6, NXN, FOXO1, TMC7, PRKACB, TCN2, CEP68, AGPAT5, GIMAP4,
PURG, PDCL, HOXA5, RPS6KA2, PSMC1P2, HTR1B, THRAP3, THSD7A, LUZP1, HOXA9, RP11-778D9.4, SHROOM2, ARPP19, EIF3L, HNRNPA1, BEX4, GDI2, EDN1, PRKCH, LDLRAD3, VWFP1, SPINK5, WASF3, MPZL2, CTC-398G3.2,
PPP1CC, CTCF, SETDB1, PPP1R16B, LAP3P2, CYYR1, TIPE1, SLC16A1, ALG6, MRPS27, CADPS2, GALNT1, THSD1, LRRC8C, PRRG1, KIF26A, USP44, IGF2BP1, CCNY, MSL1, MYEF2, AP2B1, WASF2, CSNK2A2, MARCKS,
MAGED2, ITPRID2, ARAP3, SMARCC1, ANKRD46, MEX3A, ABCG2, CPT1A, TRAF7, SH2B3, GATC, LRRC37A6P, PPIAP31, RBM15B, CNRIP1, NUDT4B, NUDT4P2, VASH1, INPP5D, GPR143, FLT4, EPAS1, GPBP1L1, YTHDC2, ZNF711,
LRRC37A17P, RUNX1T1, EPHB4, ZNF184, MARCHF8, PTPRB, GLCE, RFX5, SNX19P2, SCD5, HADHA, ADAMTS7P1, NLK, RP11-382A20.3, BMP4, PHF6, ZFTA, RPSAP49, KCTD12, TMTC4, RGS12, TACC1, MORF4L1, NRAS, SFXN3

Transcription factor: HMG20A (high mobility group 20A)
